Organism: Schizosaccharomyces pombe
Source: PomBase single-locus phenotype annotations

Genes whose perturbation gives this phenotype (3):
- hut1 (UDP-galactose transporter HUT1): hut1delta (deletion, gel electrophoresis) PMID:11284010
- mpg2 (mannose-1-phosphate guanyltransferase): mpg2delta (deletion, gel electrophoresis) PMID:22416758
- tht1 (nuclear membrane protein Tht1): tht1-N338D (amino_acid_mutation, Not assayed or wild type, Western blot assay) PMID:9442101

Phenotype: normal protein glycosylation during vegetative growth
A cellular process phenotype observed in the vegetative growth phase of the life cycle in which protein glycosylation is normal (i.e. indistinguishable from wild type). Protein glycosylation is the addition of a carbohydrate or carbohydrate derivative unit to a protein amino acid.
Identifier: FYPO:0001909
Synonyms: normal protein/peptide glycosylation during vegetative growth
Parent terms: is a normal protein modification during vegetative growth
